# Fetzima

Organism: Homo sapiens
Source: DSigDB
Evidence: approved drug, PubChem bioassay activity

Targets (2):
- SLC6A4 (solute carrier family 6 member 4)
- SLC6A2 (solute carrier family 6 member 2)
